Relations of Homo sapiens YBX1 in curated interaction databases, through Pathway Commons (part 2 of 2)

YBX1 interacts with NCL (IntAct/BioGRID) [PMID 15047060, 27049334, 35831314]; NDN (IntAct/BioGRID) [PMID 32529326]; NDUFA9 (BioGRID) [PMID 26344197]; NDUFAB1 (IntAct) [PMID 28892042]; NEDD4 (HPRD) [PMID 16055720]; NEDD8 (IntAct/BioGRID) [PMID 21145461]; NEIL1 (BioGRID) [PMID 33961781]; NEK1 (IntAct/BioGRID) [PMID 30021884]; NELFB (BioGRID) [PMID 22863883]; NEPRO (BioGRID) [PMID 26472760]; NFX1 (BioGRID) [PMID 17267499, 31059266]; NFYB (HPRD) [PMID 7651426]; NGB (BioGRID) [PMID 31405213]; NGRN (BioGRID) [PMID 33961781]; NHP2 (IntAct/BioGRID) [PMID 24981860]; NIFK (BioGRID) [PMID 33961781]; NLRP7 (BioGRID) [PMID 33838681]; NMT1 (BioGRID) [PMID 22863883]; NOA1 (IntAct) [PMID 28892042]; NOL6 (IntAct) [PMID 25497084]; NONO (IntAct) [PMID 22118625]; NOP10 (BioGRID) [PMID 33961781]; NOP53 (IntAct/BioGRID) [PMID 28514442, 33961781]; NOP56 (BioGRID) [PMID 12777385]; NOP58 (IntAct) [PMID 25497084].
YBX1 interacts with NOS2 (BioGRID) [PMID 23438482]; NPM1 (IntAct/BioGRID) [PMID 15047060, 20431927, 23402259]; NPRL3 (BIND) [PMID 15750632]; NR2C2 (BioGRID) [PMID 30463901]; NR4A1 (BioGRID) [PMID 33087562]; NSA2 (BioGRID) [PMID 33961781]; NSD2 (BioGRID) [PMID 33961781]; NSRP1 (BioGRID) [PMID 35831314]; NSUN2 (IntAct) [PMID 25497084]; NSUN4 (IntAct) [PMID 28892042]; NTRK1 (BioGRID) [PMID 25921289]; NUDCD2 (BioGRID) [PMID 32665550]; NUDT21 (HPRD) [PMID 16055720]; NUFIP2 (IntAct) [PMID 25497084, 26184334]; NUP42 (BioGRID) [PMID 33961781]; NUPR1 (BIND) [PMID 15750632]; OASL (IntAct/BioGRID) [PMID 30833792, 33961781]; OBSL1 (BioGRID) [PMID 24711643]; ODF2 (IntAct) [PMID 35709258]; OGDH (IntAct) [PMID 28892042]; OGT (BioGRID) [PMID 32994395]; OTUD3 (BioGRID) [PMID 31266968]; OTUD6B (BioGRID) [PMID 36059274]; PA2G4 (BioGRID) [PMID 22863883, 26343856]; PABPC1 (IntAct/BioGRID) [PMID 22118625, 24981860, 26184334, 35831314].
YBX1 interacts with PABPC3 (IntAct) [PMID 22118625, 23986595, 26184334]; PABPC4 (IntAct/BioGRID) [PMID 23986595, 24981860, 26184334, 35831314]; PABPC4L (BioGRID) [PMID 33961781]; PABPC5 (BioGRID) [PMID 33961781]; PABPN1 (IntAct/BioGRID) [PMID 23986595, 35831314]; PAGE4 (BioGRID) [PMID 32698014]; PAIP1 (BioGRID) [PMID 33961781]; PAIP2B (BioGRID) [PMID 33961781]; PAK2 (BioGRID) [PMID 35831314]; PAK4 (IntAct) [PMID 29100370]; PAN2 (BioGRID) [PMID 23398456]; PARP1 (BioGRID) [PMID 35013556, 35271311]; PATL1 (IntAct) [PMID 26184334]; PAXIP1 (BioGRID) [PMID 22990118]; PCBP1 (BioGRID) [PMID 27684187]; PCBP2 (HPRD) [PMID 8871564]; PCDH7 (BioGRID) [PMID 36762613]; PCNA (BioGRID/HPRD) [PMID 9927044, 35831314]; PCNT (IntAct) [PMID 21423216]; PDCD7 (HPRD) [PMID 15146077]; PDHA1 (IntAct) [PMID 28892042]; PDHB (IntAct) [PMID 28892042]; PDK1 (IntAct) [PMID 28892042]; PDK2 (IntAct) [PMID 28892042]; PDK3 (IntAct) [PMID 28892042].
YBX1 interacts with PEG10 (IntAct) [PMID 25497084]; PFN1 (BioGRID) [PMID 33596420]; PGAP6 (BIND) [PMID 15750632]; PGK1 (IntAct) [PMID 25497084]; PGR (IntAct) [PMID 33846359]; PHB1 (IntAct/BioGRID) [PMID 15047060, 27025967]; PHF5A (BioGRID) [PMID 22939629, 35831314]; PHGDH (IntAct) [PMID 28877994]; PICALM (IntAct) [PMID 23986595]; PIH1D1 (BioGRID) [PMID 28515276]; PIK3R1 (BioGRID) [PMID 26839216]; PINK1 (BioGRID) [PMID 31300519]; PITX2 (IntAct) [PMID 19174163]; PKD1 (BIND) [PMID 15750632]; PLEKHA4 (BioGRID) [PMID 31091453]; PLEKHA7 (IntAct) [PMID 28877994]; PLRG1 (BioGRID) [PMID 33361760]; POC5 (IntAct) [PMID 35709258]; POLR2A (HPRD) [PMID 16055720]; POLR2B (HPRD) [PMID 16055720]; POLR2C (HPRD) [PMID 16055720]; POLR2E (HPRD) [PMID 16055720]; POLR2M (HPRD) [PMID 16055720]; POLR3A (HPRD) [PMID 16055720]; POLR3K (BIND) [PMID 15750632].
YBX1 interacts with POLRMT (IntAct) [PMID 28892042]; POP1 (IntAct) [PMID 25497084]; POU5F1 (BioGRID) [PMID 21151833]; PPIG (BioGRID) [PMID 33961781]; PPM1G (IntAct/DIP) [PMID 17572683]; PPP1CA (BioGRID) [PMID 29669786]; PPP1CC (BioGRID) [PMID 30344098]; PPP2R2B (IntAct) [PMID 19156129]; PRAMEF2 (BioGRID) [PMID 34593639]; PRC1 (BioGRID) [PMID 31586073]; PRDM9 (IntAct/BioGRID) [PMID 24981860]; PRKACB (BioGRID) [PMID 34244791]; PRKDC (BioGRID) [PMID 22939629]; PRKN (BioGRID) [PMID 32929329, 35256949, 35509820]; PRKRIP1 (BioGRID) [PMID 35831314]; PRMT1 (BioGRID) [PMID 34728620]; PRPF19 (IntAct/BioGRID) [PMID 25497084, 33361760]; PRPF31 (IntAct) [PMID 26184334]; PRPF40A (BioGRID) [PMID 16055720]; PRPF8 (BioGRID/HPRD) [PMID 16055720, 28515276, 35831314]; PRR3 (BioGRID) [PMID 33961781]; PRSS8 (BIND) [PMID 15750632]; PSMA2 (BioGRID) [PMID 22939629]; PSMA4 (BioGRID) [PMID 22939629]; PSMB2 (BioGRID) [PMID 22939629].
YBX1 interacts with PSMB4 (BioGRID) [PMID 22939629]; PSMB5 (BioGRID) [PMID 22939629]; PSMC2 (BioGRID) [PMID 22939629]; PSMC4 (BioGRID) [PMID 22939629]; PSMC6 (IntAct) [PMID 23986595]; PSME3 (BioGRID) [PMID 35271311]; PSME3IP1 (BioGRID) [PMID 35271311]; PTBP1 (IntAct/BioGRID) [PMID 22863883, 25497084]; PTBP3 (IntAct/BioGRID) [PMID 25497084, 33961781]; PTCD1 (IntAct/BioGRID) [PMID 25497084, 28892042, 33961781]; PTCD3 (IntAct/BioGRID) [PMID 22118625, 23986595, 25497084, 33961781]; PUF60 (BioGRID) [PMID 35831314]; PURA (BIND/HPRD) [PMID 10082537, 10318844]; PURB (BioGRID) [PMID 33961781]; PURG (BioGRID) [PMID 33961781]; PXN (BIND) [PMID 15163412]; PYM1 (IntAct) [PMID 23986595]; RACK1 (IntAct) [PMID 15047060]; RAD21 (BioGRID) [PMID 22145905]; RAF1 (BioGRID) [PMID 36244648]; RALY (IntAct) [PMID 22118625]; RALYL (IntAct) [PMID 22118625]; RAN (IntAct) [PMID 15047060]; RAPGEF2 (HPRD) [PMID 16055720]; RARA (BioGRID) [PMID 20431927, 23402259].
YBX1 interacts with RBBP6 (BioGRID/HPRD) [PMID 18851979]; RBM14 (IntAct) [PMID 25497084]; RBM19 (BioGRID) [PMID 33961781]; RBM23 (BioGRID) [PMID 33961781]; RBM39 (BioGRID) [PMID 28302793]; RBM45 (IntAct/BioGRID) [PMID 26979993]; RBM8A (BioGRID) [PMID 35271311]; RBMS2 (BioGRID) [PMID 33961781]; RBMX (IntAct/BioGRID) [PMID 25497084, 35831314]; RBMXL1 (BioGRID) [PMID 33961781]; RBMXL2 (IntAct) [PMID 23986595]; RBX1 (BioGRID) [PMID 30349055]; RC3H1 (BioGRID) [PMID 23663784, 30209976]; RC3H2 (BioGRID) [PMID 23663784, 30209976]; RECQL4 (BioGRID) [PMID 29229926]; REST (BioGRID) [PMID 27976729]; REXO4 (BioGRID) [PMID 33961781]; RFC1 (IntAct) [PMID 25497084]; RHBDF1 (BIND) [PMID 15750632]; RIBC2 (IntAct) [PMID 22118625]; RIGI (BioGRID) [PMID 32513696]; RIN3 (BioGRID) [PMID 32552912]; RIOK1 (BioGRID) [PMID 21081503]; RNF113A (BioGRID) [PMID 35819319]; RNF151 (BioGRID) [PMID 33961781].
YBX1 interacts with RNF2 (BioGRID) [PMID 24457600]; RNF31 (BioGRID) [PMID 27545878]; RNF4 (BioGRID) [PMID 29180619]; RNF8 (BioGRID) [PMID 35831895]; RNU11 (BioGRID) [PMID 15146077]; RNU12 (BioGRID) [PMID 15146077]; RO60 (BioGRID) [PMID 35831314]; RPAP2 (BioGRID/HPRD) [PMID 16055720, 17643375]; RPAP3 (HPRD) [PMID 16055720]; RPF1 (BioGRID) [PMID 33961781]; RPF2 (IntAct) [PMID 23986595]; RPL10 (BioGRID) [PMID 33961781]; RPL11 (IntAct) [PMID 15047060]; RPL13 (BioGRID) [PMID 33961781]; RPL13A (BioGRID) [PMID 33961781]; RPL17 (BioGRID) [PMID 33961781]; RPL18 (IntAct) [PMID 15047060]; RPL19 (BioGRID) [PMID 33961781]; RPL22 (IntAct/BioGRID) [PMID 15047060, 33961781]; RPL23A (BioGRID) [PMID 22863883, 33961781]; RPL23AP32 (BioGRID) [PMID 33961781]; RPL26 (BioGRID) [PMID 33961781]; RPL26L1 (BioGRID) [PMID 33961781]; RPL29 (IntAct) [PMID 26184334]; RPL3 (BioGRID) [PMID 33961781].
YBX1 interacts with RPL31 (BioGRID) [PMID 33961781]; RPL35 (BioGRID) [PMID 33961781]; RPL36AL (BioGRID) [PMID 33961781]; RPL4 (BioGRID) [PMID 33961781]; RPL6 (BioGRID) [PMID 26186194, 33961781]; RPL7 (IntAct/BioGRID) [PMID 15047060, 33961781]; RPL7A (IntAct/BioGRID) [PMID 15047060, 33961781]; RPL7L1 (BioGRID) [PMID 33961781]; RPLP0 (IntAct/BioGRID) [PMID 15047060, 26184334, 33961781, 35831314]; RPLP1 (IntAct) [PMID 15047060]; RPN1 (IntAct) [PMID 28877994]; RPRD1B (IntAct) [PMID 28877994]; RPS10 (IntAct/BioGRID) [PMID 15047060, 33961781]; RPS11 (IntAct) [PMID 22118625]; RPS12 (IntAct) [PMID 15047060]; RPS13 (IntAct) [PMID 15047060]; RPS16 (BioGRID) [PMID 33961781]; RPS18 (IntAct) [PMID 15047060, 26184334]; RPS19 (IntAct/BioGRID) [PMID 15047060, 33961781]; RPS2 (IntAct/BioGRID) [PMID 26186194, 28514442, 33961781]; RPS20 (BioGRID) [PMID 34079125]; RPS23 (IntAct) [PMID 22118625]; RPS24 (IntAct/BioGRID) [PMID 15047060, 22118625, 33961781]; RPS29 (IntAct) [PMID 22118625]; RPS3 (IntAct/BioGRID) [PMID 26184334, 33961781, 35831314].
YBX1 interacts with RPS3A (IntAct/BioGRID/HPRD) [PMID 15047060, 16055720, 33961781, 35831314]; RPS4X (IntAct) [PMID 15047060, 22118625]; RPS6 (BioGRID) [PMID 33961781, 35831314]; RPS6KA1 (BioGRID) [PMID 19036157]; RPS6KA3 (BioGRID) [PMID 19036157]; RPS6KB2 (BioGRID) [PMID 25324306]; RPS7 (IntAct) [PMID 15047060, 22118625]; RPS8 (IntAct/BioGRID) [PMID 15047060, 22118625, 33961781]; RPS9 (IntAct/BioGRID) [PMID 15047060, 33961781, 35831314]; RPSA (IntAct/BioGRID) [PMID 15047060, 28514442, 28877994, 33961781]; RPSA2 (BioGRID) [PMID 33961781]; RRBP1 (IntAct/BioGRID) [PMID 28877994, 35831314]; RRS1 (IntAct/BioGRID) [PMID 28514442, 33961781]; RSL1D1 (IntAct/BioGRID) [PMID 23986595, 33961781]; RSPRY1 (IntAct) [PMID 28877994]; SAFB (IntAct) [PMID 28877994]; SART3 (IntAct/BioGRID) [PMID 28514442, 33961781]; SDC4 (IntAct) [PMID 28877994]; SEC13 (IntAct) [PMID 28877994]; SEC23A (IntAct) [PMID 28877994]; SEC23B (IntAct) [PMID 28877994]; SEC24C (IntAct) [PMID 28877994]; SEC31B (IntAct) [PMID 23986595]; SEH1L (IntAct) [PMID 28877994]; SEMA7A (IntAct) [PMID 28877994].
YBX1 interacts with SEPHS1 (IntAct) [PMID 28877994]; SEPSECS (IntAct) [PMID 23986595]; SEPTIN2 (IntAct) [PMID 28877994]; SEPTIN7 (IntAct) [PMID 28877994]; SEPTIN9 (IntAct) [PMID 25497084]; SERBP1 (IntAct/BioGRID) [PMID 23986595, 34079125]; SERPINH1 (IntAct) [PMID 22118625, 28877994]; SET (IntAct) [PMID 28877994]; SETD1A (IntAct) [PMID 28877994]; SF1 (IntAct) [PMID 28877994]; SF3A2 (IntAct/BioGRID) [PMID 17332742]; SF3B1 (IntAct/BioGRID) [PMID 25497084, 35831314]; SF3B2 (BioGRID) [PMID 22939629, 35831314]; SF3B3 (IntAct/BioGRID) [PMID 22939629, 25497084, 35831314]; SF3B4 (BioGRID) [PMID 35831314]; SF3B5 (BioGRID) [PMID 35831314]; SF3B6 (BioGRID) [PMID 35831314]; SFPQ (IntAct) [PMID 26184334, 28877994]; SGF29 (IntAct) [PMID 28877994]; SGTA (IntAct) [PMID 28877994]; SH3GL1 (IntAct) [PMID 28877994]; SH3KBP1 (IntAct) [PMID 28877994]; SHKBP1 (IntAct) [PMID 28877994]; SIAH1 (BioGRID) [PMID 35273154]; SIPA1L3 (IntAct) [PMID 28877994].
YBX1 interacts with SIRT1 (IntAct/BioGRID) [PMID 19343720]; SKP1 (IntAct/HPRD) [PMID 16797541]; SLBP (IntAct) [PMID 28877994]; SLC25A1 (IntAct) [PMID 23986595]; SLC6A4 (HPRD) [PMID 15229244]; SLIRP (IntAct) [PMID 28892042]; SMAD3 (HPRD) [PMID 12917425]; SMARCC1 (HPRD) [PMID 16055720]; SMC2 (BioGRID) [PMID 26343856]; SMN1 (IntAct) [PMID 28877994]; SMN2 (IntAct) [PMID 28877994]; SMTN (IntAct) [PMID 28877994]; SMU1 (IntAct/BioGRID) [PMID 22365833]; SMURF1 (BioGRID) [PMID 23184937]; SMURF2 (BioGRID) [PMID 23973329]; SNAI1 (BioGRID) [PMID 29331416]; SNRNP200 (IntAct/BioGRID) [PMID 22939629, 23986595]; SNRNP25 (HPRD) [PMID 15146077]; SNRNP70 (IntAct/BioGRID) [PMID 28877994, 29802200]; SNRPA1 (BioGRID) [PMID 22939629]; SNRPB (IntAct/BioGRID) [PMID 23986595, 35831314]; SNRPC (BioGRID) [PMID 35271311]; SNRPD1 (BioGRID/HPRD) [PMID 15146077, 22939629, 35831314]; SNRPD2 (BioGRID/HPRD) [PMID 15146077, 22939629, 35831314]; SNRPD3 (IntAct/BioGRID/HPRD) [PMID 15146077, 26184334, 35831314].
YBX1 interacts with SNRPE (BioGRID/HPRD) [PMID 15146077, 35831314]; SNRPF (HPRD) [PMID 15146077]; SNRPG (HPRD) [PMID 15146077]; SNW1 (IntAct) [PMID 28877994]; SNX9 (IntAct) [PMID 28877994]; SORBS1 (IntAct) [PMID 28877994]; SORBS2 (IntAct) [PMID 28877994]; SORT1 (IntAct/BioGRID) [PMID 26496610]; SOX2 (BioGRID) [PMID 21280222]; SPATS2L (IntAct) [PMID 25497084]; SPDL1 (BioGRID) [PMID 30258100]; SPECC1L (IntAct) [PMID 25497084]; SPICE1 (IntAct/BioGRID) [PMID 24981860]; SPINT1 (IntAct) [PMID 28877994]; SPOP (BioGRID) [PMID 32905556]; SPRTN (BioGRID) [PMID 23254330]; SPTAN1 (IntAct) [PMID 28877994]; SPTBN1 (IntAct) [PMID 28877994]; SQSTM1 (IntAct/BioGRID) [PMID 28877994, 33545068]; SRC (IntAct) [PMID 28877994]; SREK1 (BioGRID/HPRD) [PMID 14559993]; SRP14 (IntAct) [PMID 22118625, 23986595]; SRP72 (BioGRID) [PMID 26343856]; SRPK2 (BioGRID) [PMID 26343856]; SRRM2 (IntAct/BioGRID) [PMID 16159877, 28877994].
YBX1 interacts with SRRT (IntAct) [PMID 28877994]; SRSF1 (BioGRID) [PMID 33961781]; SRSF3 (BioGRID) [PMID 33961781]; SRSF5 (BioGRID) [PMID 33961781]; SRSF6 (BioGRID) [PMID 33961781]; SRSF7 (BioGRID/HPRD) [PMID 15146077, 16055720, 33961781, 35831314]; SRSF9 (BIND/IntAct/BioGRID/HPRD) [PMID 12604611, 24981860]; SSB (IntAct/BioGRID) [PMID 23986595, 24981860, 35271311]; SSBP1 (BioGRID) [PMID 22939629]; SSR1 (IntAct) [PMID 28877994]; SSRP1 (IntAct) [PMID 15047060]; STAU1 (IntAct/BioGRID) [PMID 23125841, 23986595, 25497084, 35831314]; STAU2 (IntAct) [PMID 25497084]; STOML2 (IntAct) [PMID 28877994]; STON2 (IntAct) [PMID 28877994]; STRBP (IntAct) [PMID 25497084]; SURF2 (IntAct/BioGRID) [PMID 28514442, 33961781]; SURF6 (BioGRID) [PMID 33961781]; SUZ12 (BioGRID) [PMID 24457600]; SYNCRIP (IntAct/BioGRID) [PMID 22118625, 22939629, 23986595, 25497084, 26496610, 35831314]; TAB1 (IntAct) [PMID 23986595]; TAB3 (IntAct) [PMID 23986595]; TARDBP (IntAct) [PMID 32814053]; TDRD3 (IntAct) [PMID 25497084]; TELO2 (BIND) [PMID 15750632].
YBX1 interacts with TFAP2A (BioGRID/HPRD) [PMID 9830047]; TFB1M (IntAct) [PMID 28892042]; TFCP2 (BioGRID) [PMID 31501420]; TGFBR2 (IntAct) [PMID 34591642]; THAP3 (BioGRID) [PMID 33961781]; THRAP3 (HPRD) [PMID 16055720]; THUMPD1 (IntAct/BioGRID) [PMID 28514442, 33961781]; TIA1 (IntAct) [PMID 24965446]; TLE4 (BioGRID) [PMID 33361760]; TMPO (BioGRID) [PMID 28902428]; TNIP2 (BioGRID) [PMID 27609421]; TNPO1 (IntAct) [PMID 15047060]; TNRC6A (BIND) [PMID 15750632]; TOP3B (BioGRID) [PMID 34329467]; TP53 (BioGRID/HPRD) [PMID 11175333, 15136035, 21344396, 23443559, 25144556, 32807901]; TPT1 (IntAct) [PMID 27607350]; TRA2B (IntAct/BioGRID) [PMID 24981860]; TRAF6 (IntAct/BioGRID) [PMID 21988832]; TRIM23 (BioGRID) [PMID 35844135]; TRIM25 (IntAct/BioGRID) [PMID 22810585, 29117863, 35831314, 36012594]; TRIM28 (BioGRID) [PMID 32068487]; TRIM31 (BioGRID) [PMID 34650049]; TRIM37 (BioGRID) [PMID 33194618]; TRIM50 (BioGRID) [PMID 28431233]; TRIM67 (BioGRID) [PMID 36215168].
YBX1 interacts with TRIM71 (BioGRID) [PMID 33961781]; TRIP4 (BioGRID) [PMID 27684187]; TRUB2 (BioGRID) [PMID 33961781]; TSG101 (BioGRID) [PMID 26343856]; TSR1 (IntAct) [PMID 25497084]; TUBA1A (IntAct) [PMID 15047060]; TUBA4A (BioGRID) [PMID 22863883]; TUBB (IntAct/BioGRID) [PMID 15047060, 22863883]; TUFM (BioGRID) [PMID 35831314]; U2AF2 (BioGRID) [PMID 26641092]; UBA6 (BioGRID) [PMID 35831314]; UBAP2L (BioGRID) [PMID 22939629]; UBB (IntAct) [PMID 15047060]; UBC (IntAct) [PMID 16797541]; UBE2A (BioGRID) [PMID 28031328]; UBE2I (BIND) [PMID 15750632]; UBE2O (IntAct/BioGRID) [PMID 19549727, 35271311, 36273042]; UBE2V2 (IntAct/BioGRID) [PMID 24981860]; UBQLN1 (BioGRID) [PMID 33277362]; UFL1 (BioGRID) [PMID 32807901]; UNK (BioGRID) [PMID 25737280]; UPF1 (IntAct/BioGRID) [PMID 25497084, 33961781]; URI1 (HPRD) [PMID 16055720]; USP10 (IntAct/BioGRID) [PMID 23986595, 25497084, 26343856]; USP47 (BioGRID) [PMID 33397955].
YBX1 interacts with UTP23 (BioGRID) [PMID 33961781]; VAPB (BioGRID) [PMID 26343856]; VCAM1 (IntAct) [PMID 22623428]; VCP (BioGRID) [PMID 29540532, 36300783]; VDAC1 (IntAct) [PMID 15047060]; VDAC2 (IntAct) [PMID 15047060]; VDAC3 (IntAct) [PMID 15047060]; VEGFA (HPRD) [PMID 16198352]; VIM (IntAct) [PMID 15047060]; VIRMA (BioGRID) [PMID 29507755]; VPS35 (BioGRID) [PMID 33305682]; VPS37B (BioGRID) [PMID 26343856]; WBP2 (HPRD) [PMID 16055720]; WDR5 (BioGRID) [PMID 33022573]; WDR76 (BioGRID) [PMID 27248496, 31353912]; WEE2-AS1 (BioGRID) [PMID 36123327]; WWP2 (BIND) [PMID 15750632]; WWTR1 (IntAct) [PMID 20972459]; XPO1 (BioGRID) [PMID 26673895]; XRCC5 (IntAct) [PMID 25497084]; XRCC6 (IntAct) [PMID 25497084]; YAF2 (BioGRID) [PMID 27684187]; YAP1 (BioGRID) [PMID 25796446, 31501420]; YARS2 (IntAct) [PMID 28892042]; YBX2 (IntAct/BioGRID) [PMID 23986595, 33961781].
YBX1 interacts with YBX3 (IntAct/BioGRID) [PMID 23986595, 25497084, 26184334, 33961781, 35271311]; YWHAZ (IntAct) [PMID 15161933]; ZBTB18 (IntAct) [PMID 35800763]; ZBTB48 (BioGRID) [PMID 33961781]; ZC3H11A (BioGRID) [PMID 33961781]; ZC3H18 (IntAct/BioGRID) [PMID 29298432]; ZC3H3 (BioGRID) [PMID 33961781]; ZC3H8 (BioGRID) [PMID 33961781]; ZC3HAV1 (IntAct/BioGRID) [PMID 23986595, 28514442, 29395067, 33961781]; ZCCHC9 (BioGRID) [PMID 33961781]; ZCRB1 (IntAct/BioGRID) [PMID 28514442, 33961781]; ZEB1 (BioGRID) [PMID 34462429]; ZFP36L2 (BioGRID) [PMID 29449217]; ZFR (IntAct/BioGRID) [PMID 23986595, 33961781]; ZNF184 (BioGRID) [PMID 33961781]; ZNF267 (BIND) [PMID 15750632]; ZNF324B (IntAct/BioGRID) [PMID 28514442]; ZNF346 (BioGRID) [PMID 33961781]; ZNF514 (IntAct/BioGRID) [PMID 24981860]; ZNF574 (BioGRID) [PMID 33961781]; ZNF668 (BioGRID) [PMID 33961781]; ZNF777 (BioGRID) [PMID 33961781]; ZRANB1 (BioGRID) [PMID 35944360].
YBX1 is affected by messenger RNA (IntAct) [PMID 11278713, 12024010, 14681455, 19029303, 23640942].
YBX1 is in a complex with ACTA2 (CORUM) [PMID 12777385]; ACTG2 (CORUM) [PMID 12777385]; AKT1 (CORUM) [PMID 15806160]; BRIX1 (CORUM) [PMID 12777385]; CTNNB1 (CORUM) [PMID 27713156]; DDX21 (CORUM) [PMID 12777385]; DHX15 (CORUM) [PMID 15146077]; DHX9 (IntAct/CORUM) [PMID 11278713, 12024010, 12777385, 14681455, 19029303, 23640942]; EBNA1BP2 (CORUM) [PMID 12777385]; EEF1A1 (CORUM) [PMID 12777385]; EEF2 (CORUM) [PMID 12777385]; ELAVL1 (CORUM) [PMID 19029303]; FBL (CORUM) [PMID 12777385]; FERMT2 (CORUM) [PMID 27713156]; GNL3 (CORUM) [PMID 12777385]; H1-10 (CORUM) [PMID 12777385]; H1-3 (CORUM) [PMID 12777385]; H2BC14 (CORUM) [PMID 12777385]; HNRNPA1 (CORUM) [PMID 12777385]; HNRNPM (CORUM) [PMID 12777385]; HNRNPU (IntAct/CORUM) [PMID 11278713, 12024010, 12777385, 14681455, 19029303, 23640942]; IGF2BP1 (IntAct/CORUM) [PMID 11278713, 12024010, 12777385, 14681455, 19029303, 23640942]; ILF2 (CORUM) [PMID 12777385]; ILF3 (CORUM) [PMID 12777385]; LUC7L2 (CORUM) [PMID 12777385].
YBX1 is in a complex with LYAR (CORUM) [PMID 12777385]; MYBBP1A (CORUM) [PMID 12777385]; NAP1L1 (CORUM) [PMID 12777385]; NCL (CORUM) [PMID 12777385]; NOLC1 (CORUM) [PMID 12777385]; NOP56 (CORUM) [PMID 12777385]; NOP58 (CORUM) [PMID 12777385]; NPM1 (CORUM) [PMID 12777385]; PDCD7 (CORUM) [PMID 15146077]; PRKRIP1 (CORUM) [PMID 15146077]; PRPF8 (CORUM) [PMID 15146077]; PWP1 (CORUM) [PMID 12777385]; RBM28 (CORUM) [PMID 12777385]; RNPC3 (CORUM) [PMID 15146077]; RPL10 (CORUM) [PMID 12777385]; RPL10A (CORUM) [PMID 12777385]; RPL11 (CORUM) [PMID 12777385]; RPL12 (CORUM) [PMID 12777385]; RPL13 (CORUM) [PMID 12777385]; RPL13A (CORUM) [PMID 12777385]; RPL14 (CORUM) [PMID 12777385]; RPL15 (CORUM) [PMID 12777385]; RPL17 (CORUM) [PMID 12777385]; RPL18 (CORUM) [PMID 12777385]; RPL18A (CORUM) [PMID 12777385].
YBX1 is in a complex with RPL19 (CORUM) [PMID 12777385]; RPL21 (CORUM) [PMID 12777385]; RPL22 (CORUM) [PMID 12777385]; RPL23 (CORUM) [PMID 12777385]; RPL23A (CORUM) [PMID 12777385]; RPL24 (CORUM) [PMID 12777385]; RPL26 (CORUM) [PMID 12777385, 19029303]; RPL27 (CORUM) [PMID 12777385]; RPL27A (CORUM) [PMID 12777385]; RPL28 (CORUM) [PMID 12777385]; RPL29 (CORUM) [PMID 12777385]; RPL3 (CORUM) [PMID 12777385]; RPL30 (CORUM) [PMID 12777385]; RPL31 (CORUM) [PMID 12777385]; RPL32 (CORUM) [PMID 12777385]; RPL35 (CORUM) [PMID 12777385]; RPL35A (CORUM) [PMID 12777385]; RPL36 (CORUM) [PMID 12777385]; RPL36A (CORUM) [PMID 12777385]; RPL37A (CORUM) [PMID 12777385]; RPL39 (CORUM) [PMID 12777385]; RPL4 (CORUM) [PMID 12777385]; RPL5 (CORUM) [PMID 12777385]; RPL6 (CORUM) [PMID 12777385]; RPL7 (CORUM) [PMID 12777385].
YBX1 is in a complex with RPL7A (CORUM) [PMID 12777385]; RPL8 (CORUM) [PMID 12777385]; RPL9 (CORUM) [PMID 12777385]; RPL9P7 (CORUM) [PMID 12777385]; RPL9P8 (CORUM) [PMID 12777385]; RPLP0 (CORUM) [PMID 12777385]; RPLP1 (CORUM) [PMID 12777385]; RPLP2 (CORUM) [PMID 12777385]; RPS11 (CORUM) [PMID 12777385]; RPS12 (CORUM) [PMID 12777385]; RPS13 (CORUM) [PMID 12777385]; RPS14 (CORUM) [PMID 12777385]; RPS15 (CORUM) [PMID 12777385]; RPS15A (CORUM) [PMID 12777385]; RPS16 (CORUM) [PMID 12777385]; RPS17 (CORUM) [PMID 12777385]; RPS18 (CORUM) [PMID 12777385]; RPS2 (CORUM) [PMID 12777385]; RPS23 (CORUM) [PMID 12777385]; RPS24 (CORUM) [PMID 12777385]; RPS29 (CORUM) [PMID 12777385]; RPS3A (CORUM) [PMID 12777385]; RPS6 (CORUM) [PMID 12777385, 19029303]; RPS7 (CORUM) [PMID 12777385]; RPS8 (CORUM) [PMID 12777385].
YBX1 is in a complex with RPS9 (CORUM) [PMID 12777385]; RSL1D1 (CORUM) [PMID 12777385]; SCYL2 (CORUM) [PMID 12777385]; SF3B1 (CORUM) [PMID 15146077]; SF3B2 (CORUM) [PMID 15146077]; SF3B3 (CORUM) [PMID 15146077]; SF3B4 (CORUM) [PMID 15146077]; SF3B5 (CORUM) [PMID 15146077]; SF3B6 (CORUM) [PMID 15146077]; SLC25A5 (CORUM) [PMID 12777385]; SNRNP25 (CORUM) [PMID 15146077]; SNRNP35 (CORUM) [PMID 15146077]; SNRNP48 (CORUM) [PMID 15146077]; SNRPB (CORUM) [PMID 15146077]; SNRPD1 (CORUM) [PMID 15146077]; SNRPD2 (CORUM) [PMID 15146077]; SNRPD3 (CORUM) [PMID 15146077]; SNRPE (CORUM) [PMID 15146077]; SNRPF (CORUM) [PMID 15146077]; SNRPG (CORUM) [PMID 15146077]; SNU13 (CORUM) [PMID 12777385]; SRP14 (CORUM) [PMID 12777385]; SRPK1 (CORUM) [PMID 12777385]; SRSF7 (CORUM) [PMID 15146077]; STAU1 (CORUM) [PMID 19029303].
YBX1 is in a complex with SYNCRIP (IntAct/CORUM) [PMID 11278713, 12024010, 14681455, 19029303, 23640942]; TCOF1 (CORUM) [PMID 12777385]; TOE1 (CORUM) [PMID 15146077]; TOP1 (CORUM) [PMID 12777385]; TUBA1A (CORUM) [PMID 12777385]; TUBB1 (CORUM) [PMID 12777385]; TUFM (CORUM) [PMID 12777385]; U2AF1 (CORUM) [PMID 12777385]; U2AF2 (CORUM) [PMID 12777385]; ZCRB1 (CORUM) [PMID 15146077]; ZMAT5 (CORUM) [PMID 15146077]; ZRSR2 (CORUM) [PMID 15146077].